# GO0021978 telencephalon regionalization

Organism: Homo sapiens
Source: miEAA, miRWalk GO mature

microRNAs (4):
- hsa-miR-124-3p
- hsa-miR-26b-5p
- hsa-miR-196b-5p
- hsa-miR-335-5p
